GO term: long-chain fatty-acyl-CoA metabolic process
Species: Schizosaccharomyces pombe
Database: Gene Ontology annotations
Description: The chemical reactions and pathways involving long-chain fatty-acyl-CoAs, any derivative of coenzyme A in which the sulfhydryl group is in a thioester linkage with a long-chain fatty-acyl group. A long-chain fatty acid has an aliphatic tail containing 13 to 22 carbons.
Identifier: GO:0035336
Synonyms: long-chain fatty acyl CoA metabolic process; long-chain fatty acyl-CoA metabolism
Parent terms: is a fatty-acyl-CoA metabolic process
Child terms with annotated genes: long-chain fatty-acyl-CoA biosynthetic process (1)
Aspect: biological process
Evidence codes: IBA biological aspect of ancestor; IGI genetic interaction; IMP mutant phenotype

Genes annotated directly (2):
- lcf1 (long-chain-fatty-acid-CoA ligase Lcf1): involved in, IMP PMID:12684881; IGI with lcf2 PMID:18071249; IBA
- lcf2 (long-chain-fatty-acid-CoA ligase): involved in, IGI with lcf1 PMID:18071249; IBA

Further genes annotated to more specific terms (1):
the4
